Gene list: isomerase
Organism: Homo sapiens
Source: Harmonizome dataset Phosphosite Textmining Biological Term Annotations
Set type: biological term
Association: protein-biological term associations by occurrence of biological term in abstracts of publications describing phosphosite on protein
Measurement: association by text-mining

Genes (63):
- APIP (APAF1 interacting protein)
- APP (amyloid beta precursor protein)
- BCL2 (BCL2 apoptosis regulator)
- BCL2L11 (BCL2 like 11)
- BORA (BORA aurora kinase A activator)
- BRAF (B-Raf proto-oncogene, serine/threonine kinase)
- BTG2 (BTG anti-proliferation factor 2)
- BTK (Bruton tyrosine kinase)
- CCND1 (cyclin D1)
- CDC25C (cell division cycle 25C)
- CDK1 (cyclin dependent kinase 1)
- CDK10 (cyclin dependent kinase 10)
- CDKN1B (cyclin dependent kinase inhibitor 1B)
- CTNNB1 (catenin beta 1)
- CTPS1 (CTP synthase 1)
- DAXX (death domain associated protein)
- DPYSL2 (dihydropyrimidinase like 2)
- DPYSL3 (dihydropyrimidinase like 3)
- FBXW7 (F-box and WD repeat domain containing 7)
- FKBP4 (FKBP prolyl isomerase 4)
- FXYD1 (FXYD domain containing ion transport regulator 1)
- GPHN (gephyrin)
- GPI (glucose-6-phosphate isomerase)
- H3C1 (H3 clustered histone 1)
- IRAK1 (interleukin 1 receptor associated kinase 1)
- IRF3 (interferon regulatory factor 3)
- JUN (Jun proto-oncogene, AP-1 transcription factor subunit)
- KIF20B (kinesin family member 20B)
- MAPK1 (mitogen-activated protein kinase 1)
- MAPK14 (mitogen-activated protein kinase 14)
- MAPK3 (mitogen-activated protein kinase 3)
- MAPT (microtubule associated protein tau)
- MCL1 (MCL1 apoptosis regulator, BCL2 family member)
- MEF2C (myocyte enhancer factor 2C)
- MYB (MYB proto-oncogene, transcription factor)
- MYC (MYC proto-oncogene, bHLH transcription factor)
- NCF1 (neutrophil cytosolic factor 1)
- NR4A1 (nuclear receptor subfamily 4 group A member 1)
- NR5A1 (nuclear receptor subfamily 5 group A member 1)
- PDIA3 (protein disulfide isomerase family A member 3)
- PIN1 (peptidylprolyl cis/trans isomerase, NIMA-interacting 1)
- PIN4 (peptidylprolyl cis/trans isomerase, NIMA-interacting 4)
- PKM (pyruvate kinase M1/2)
- PKMYT1 (protein kinase, membrane associated tyrosine/threonine 1)
- POU5F1 (POU class 5 homeobox 1)
- PPP1R2 (protein phosphatase 1 regulatory inhibitor subunit 2)
- PTK2 (protein tyrosine kinase 2)
- PTPN12 (protein tyrosine phosphatase non-receptor type 12)
- RAF1 (Raf-1 proto-oncogene, serine/threonine kinase)
- RARA (retinoic acid receptor alpha)
- RBBP8 (RB binding protein 8, endonuclease)
- RELA (RELA proto-oncogene, NF-kB subunit)
- RUNX3 (RUNX family transcription factor 3)
- SHC1 (SHC adaptor protein 1)
- SMAD3 (SMAD family member 3)
- SNCAIP (synuclein alpha interacting protein)
- STAT3 (signal transducer and activator of transcription 3)
- STMN1 (stathmin 1)
- SULT4A1 (sulfotransferase family 4A member 1)
- TFCP2 (transcription factor CP2)
- TOP1 (DNA topoisomerase I)
- TOP2A (DNA topoisomerase II alpha)
- TP53 (tumor protein p53)
